# aspirin triggered resolvin E biosynthesis

Organism: Homo sapiens
Source: HumanCyc, ConsensusPathDB

Genes (2):
ALOX5, PTGS2
